# tRNA nucleotidyltransferase activity

Organism: Escherichia coli K-12
Source: Gene Ontology annotations
Aspect: molecular function
Evidence codes: IDA direct assay; IEA electronic annotation

Catalysis of the reaction: tRNA(n+1) + phosphate = tRNA(n) + a nucleoside diphosphate.

Genes annotated directly (1):
- rph (truncated RNase PH): enables, IDA PMID:1512253; IEA

Identifier: GO:0009022
Parent terms: is a nucleotidyltransferase activity; is a catalytic activity, acting on a tRNA
